Organism: Homo sapiens
Source: ChEA3, ARCHS4 co-expression library
Content: the 300 genes whose expression follows the factor's most closely across public RNA-seq samples

Co-expressed genes (300):
FASN, SACK1H, SCRIB, SLC2A4RG, NHSL3, INTS1, LRP5, PCNX3, LAMA5, PIEZO1, CNOT12, TNRC18, CLUH, SLC4A2, PLXNB2, BCL9L, AGRN, SSH3, TRAF7, RAI1, CIC, INF2, NCOR2, SH3GLB2, SCAF1,
ADAM15, CEP170B, ERF, INPPL1, DVL1, AKT1, EPS8L2, PRR12, JUP, NACC1, PRKCSH, PTPRF, ANAPC2, PRRC2A, CENPB, PKP3, SEC16A, ZNF598, U2AF2, REPIN1, ACTN4, CDC42BPG, TAOK2, MGAT4B, GANAB,
AKT1S1, ZNF512B, PTPA, GIPC1, SLC25A10, PAK4, TMEM259, ATN1, GNB2, MROH6, ZNF865, NIBAN2, IRAK1, MTA1, EIF4G1, GRINA, BAG6, TRIM28, MINK1, FBRSL1, MYO1C, LSR, NELFB, UPF1, CPSF1,
SREBF2, ELMO3, PTPN23, MOGS, TBC1D9B, PIK3R2, HDGF, ARFGAP1, MAZ, CAPN15, PLEC, LZTS2, CDC42BPB, PPP1R16A, SMARCD2, SYMPK, BLTP2, VARS1, HNRNPUL1, VWA1, BCAM, RECQL4, ULK1, CAPN1, MYH14,
ITPR3, RAB1B, DUS1L, SCD, ZBTB7B, FAM120A, PRPF19, DNM2, GCN1, ESRP2, CASKIN2, ZMIZ2, PKD1P1, RBBP8NL, LRFN4, CAPNS1, LTBP3, EPHB4, RXRA, SMG5, CORO1B, EVPL, KDM5C, HNRNPL, ZDHHC8,
OPLAH, IRF2BP1, MAFK, ERGIC1, G6PD, BCAR1, FBXL19, NHERF2, RAD23B, BTBD2, PLCB3, EPN1, EEF2, CANT1, PPP6R1, APH1A, P4HB, KIFC2, FOXP4, SEMA3F, CERS2, HCFC1, FGFRL1, NFE2L1, SLC52A2,
NECTIN2, ANKRD52, TKT, RHBDF1, ESRRA, ARHGAP23, SLC1A5, STRN4, NUMA1, TMEM63B, SAPCD2, RHPN1, NFIC, HSF1, SUPT6H, RPS6KA4, RAVER1, MARK2, LONP1, MLLT1, SLC38A10, ATXN2L, CLPTM1, CELSR1, KMT2B,
SBF1, CAMSAP3, ARHGDIA, DDR1, SNRNP70, PNPLA2, MICALL2, TELO2, TPRN, SIX5, CLCN7, LGALS3BP, PHRF1, HNRNPUL2-BSCL2, FBRS, TSC2, SDF4, SBNO2, JAG2, MAP2K2, ST14, EPN3, AP1S1, TMEM132A, SERINC2,
LLGL2, DAG1, PFKL, ZC3H7B, ARHGEF16, HID1, NEURL4, REXO1, PGAP6, DAB2IP, CARM1, LSS, PC, ACAP3, SH3GL1, CSNK1D, SEMA4B, PLXNB1, OGFR, MROH1, ARF3, PPDPF, FLII, CHERP, PPP1R12C,
ITGB4, SLC7A1, ZNF768, NOP9, TAF1C, INCENP, CIZ1, NUCB1, SLC27A4, AP3D1, RARG, PSMD3, CUEDC1, SF3A2, GAA, DAZAP1, ACACA, ACADVL, SGSM2, SART1, BOP1, DNAJC5, DVL3, TTLL12, EPHX1,
USP5, NDOR1, POLRMT, WIZ, XAB2, KIF1C, ATAD3A, GTF3C1, ARHGAP35, TRAF4, STK11, TMEM184A, ZNF787, CD151, MED25, ARHGAP39, CCDC85C, LARP1, ATP13A1, CDC42EP1, MID1IP1, PKN1, EEF1A2, AP1B1, UBA1,
GIT1, GPR107, MAP3K11, AARS1, CHPF, PNPLA6, KLF16, SRRM2, PRRC2B, SCYL1, PROM2, PTPRU, PLCD3, TNS2, RNF40, RNF187, CYB561, RABL6, DDX54, LENG8, BOK, HDLBP, CNOT3, GLIS2, GAK

Transcription factor: SREBF1 (sterol regulatory element binding transcription factor 1)
